Organism: Escherichia coli K-12
Source: Gene Ontology annotations
Aspect: molecular function
Evidence codes: IBA biological aspect of ancestor; IDA direct assay; IEA electronic annotation

Genes annotated directly (14):
- malS (alpha-amylase): enables, IDA PMID:9268356; IEA
- glpQ (glycerophosphoryl diester phosphodiesterase GlpQ): enables, IDA PMID:2829735
- tynA (copper-containing amine oxidase): enables, IDA PMID:8591028
- nrfA (cytochrome c552 nitrite reductase): enables, IEA
- yliI (aldose sugar dehydrogenase YliI): enables, IDA PMID:16864586
- amyA (alpha-amylase): enables, IEA
- mukF (chromosome partitioning protein MukF): enables, IEA
- pck (phosphoenolpyruvate carboxykinase (ATP)): enables, IDA PMID:12837799
- rihA (pyrimidine-specific ribonucleoside hydrolase RihA): enables, IDA PMID:16411753; IDA PMID:20529317
- pldA (outer membrane phospholipase A): enables, IDA PMID:10537112; IDA PMID:11371166; IDA PMID:9843408; IBA
- rihB (pyrimidine-specific ribonucleoside hydrolase RihB): enables, IDA PMID:15130467; IEA
- mglB (D-galactose/methyl-galactoside ABC transporter periplasmic binding protein): enables, IDA PMID:3600760
- mltB (membrane-bound lytic murein transglycosylase B): enables, IDA PMID:10570954
- btuB (cobalamin outer membrane transporter): enables, IDA PMID:12652322

GO term: calcium ion binding
Binding to a calcium ion (Ca2+).
Identifier: GO:0005509
Parent terms: is a metal ion binding
